15280659-Table1
Homo sapiens, Enrichr library GeneSigDB

Study: PMID:15280659
Set type: gene signatures transcribed from tables of published papers
Resource: https://pubmed.ncbi.nlm.nih.gov/22110038/

Genes (26):
CEBPD, FUS, GFRA2, ATF3, CGB8, CRABP2, CXCR4, MDM2, TRAF1, HCK, SERPINE1, CYP1B1, DUSP8, VDR, CSF2, MUC1, TNFAIP3, RELB, ARID4A, CAP2, GADD45A, CXCL8, CEACAM1, HNF1B, IGFBP5,
HGF
